peptidyl-proline 3-dioxygenase activity (GO:0031544)
Homo sapiens, miEAA, GO Annotations indirect mature

microRNAs (33):
hsa-miR-1281 hsa-miR-1304-3p hsa-miR-1307-3p hsa-miR-1343-3p hsa-miR-155-5p hsa-miR-1976 hsa-miR-222-3p hsa-miR-23a-5p hsa-miR-23b-5p hsa-miR-30a-5p hsa-miR-34a-5p hsa-miR-3613-3p hsa-miR-375-3p hsa-miR-4279 hsa-miR-4284 hsa-miR-4485-5p hsa-miR-4638-5p hsa-miR-4668-5p hsa-miR-4722-3p hsa-miR-4772-3p hsa-miR-5571-5p hsa-miR-615-3p hsa-miR-660-3p hsa-miR-6727-3p hsa-miR-6741-3p
hsa-miR-6742-3p hsa-miR-6747-3p hsa-miR-6783-3p hsa-miR-6791-3p hsa-miR-6829-3p hsa-miR-6852-5p hsa-miR-6890-3p hsa-miR-939-3p
